GO term: platelet-derived growth factor receptor binding
Species: Canis lupus familiaris
Database: Gene Ontology annotations
Description: Binding to a platelet-derived growth factor receptor.
Identifier: GO:0005161
Synonyms: PDGF receptor binding; PDGFR binding
Parent terms: is a growth factor receptor binding
Aspect: molecular function
Evidence codes: IBA biological aspect of ancestor; IEA electronic annotation; ISS sequence or structural similarity

Genes annotated directly (5):
- PDGFA (platelet derived growth factor subunit A): enables, IBA; IEA
- PDGFB (platelet derived growth factor subunit B): enables, IEA; ISS
- PDGFC (platelet derived growth factor C): enables, IBA; IEA
- PDGFD (platelet derived growth factor D): enables, IBA; IEA
- VEGFA (vascular endothelial growth factor A): enables, ISS

Genes annotated directly: enables, IEA (4):
ERN1 PTPRJ PDGFRA PDGFRB
